# Cupped ears (finding)

Organism: Homo sapiens
Source: DisGeNET, all sources
Class: Congenital Abnormality

Score 0.1 to 0.3 (45):
FOXL2, CHD4, DDX11, DHCR24, DHODH, ECE1, EDNRA, EYA1, FGF10, FGFR3, FGFR2, GNAI3, IGBP1, PTPN11, SMS, TBX2, TCF4, TWIST1, PIGL, SEMA3E, PIEZO1, ZEB2, MED12, HUWE1, PQBP1,
PIGN, SIN3A, PGAP2, DACT1, BCL11A, QRICH1, ASXL2, CHD7, PIGV, MBD5, FRAS1, ASXL3, TRIM8, PIGO, PIGY, PGAP3, DNAJC21, BRWD3, PIGW, KCTD1

UMLS: C1845447
